Organism: Danio rerio
Source: Alliance of Genome Resources curated wild-type expression
Aspect: zebrafish anatomy

Genes expressed here (8):
- six1b (SIX homeobox 1b): (Pharyngula:Prim-5, RNA in situ) PMID:31023879
- vangl1 (VANGL planar cell polarity protein 1): (Pharyngula:Prim-15, RNA in situ) PMID:31488837
- six1a (SIX homeobox 1a): (Pharyngula:Prim-5, RNA in situ) PMID:31023879
- ackr3b (atypical chemokine receptor 3b): (Segmentation:26+ somites, RNA in situ) PMID:17394634; (Pharyngula:Prim-15, RNA in situ) PMID:17394634
- six4b (SIX homeobox 4b): (Pharyngula:Prim-5, RNA in situ) PMID:31023879
- cxcr4b (C-X-C motif chemokine receptor 4b): (Pharyngula:Prim-15, RNA in situ) PMID:17394634
- scn1bb (sodium channel, voltage-gated, type I, beta b): (Pharyngula:Prim-5, immunohistochemistry) PMID:19020043
- prox1a (prospero homeobox 1a): (Pharyngula:Prim-15, RNA in situ) PMID:19948062

Structure: primary posterior lateral line primordium
Primordium that forms the first neuromasts of the posterior lateral line.  This primordium travels at 1.5-1.7 somites/hour and deposits  neuromast that are polarized along the antero-posterior axis.
Identifier: ZFA:0005115
Synonyms: primary posterior lateral line primordia; primI
Parent terms: is a posterior lateral line primordium
